# marginal

Organism: Homo sapiens
Source: Harmonizome dataset GeneRIF Biological Term Annotations
Set type: biological term
Association: gene-biological term associations from literature-supported statements describing functions of genes
Measurement: association by literature curation

Genes (106):
- ABCB1 (ATP binding cassette subfamily B member 1)
- ACE (angiotensin I converting enzyme)
- ACP1 (acid phosphatase 1)
- ACSL1 (acyl-CoA synthetase long chain family member 1)
- ADA (adenosine deaminase)
- ADD1 (adducin 1)
- ADH1B (alcohol dehydrogenase 1B (class I), beta polypeptide)
- AGER (advanced glycosylation end-product specific receptor)
- AICDA (activation induced cytidine deaminase)
- BCL6 (BCL6 transcription repressor)
- BHLHE40 (basic helix-loop-helix family member e40)
- BIRC3 (baculoviral IAP repeat containing 3)
- BLM (BLM RecQ like helicase)
- CALCR (calcitonin receptor)
- CCND1 (cyclin D1)
- CD27 (CD27 molecule)
- CD40 (CD40 molecule)
- CD5 (CD5 molecule)
- CDC73 (cell division cycle 73)
- CPT2 (carnitine palmitoyltransferase 2)
- CR2 (complement C3d receptor 2)
- CTNNB1 (catenin beta 1)
- CYP3A4 (cytochrome P450 family 3 subfamily A member 4)
- DCSTAMP (dendrocyte expressed seven transmembrane protein)
- EGFR (epidermal growth factor receptor)
- ENPEP (glutamyl aminopeptidase)
- EPCAM (epithelial cell adhesion molecule)
- ESR1 (estrogen receptor 1)
- EZH2 (enhancer of zeste 2 polycomb repressive complex 2 subunit)
- F7 (coagulation factor VII)
- FCRL4 (Fc receptor like 4)
- FN3K (fructosamine 3 kinase)
- FOS (Fos proto-oncogene, AP-1 transcription factor subunit)
- FOXP1 (forkhead box P1)
- FYN (FYN proto-oncogene, Src family tyrosine kinase)
- GHRL (ghrelin and obestatin prepropeptide)
- GNB3 (G protein subunit beta 3)
- GSTP1 (glutathione S-transferase pi 1)
- HAS2 (hyaluronan synthase 2)
- HDAC6 (histone deacetylase 6)
- HP (haptoglobin)
- HTR2A (5-hydroxytryptamine receptor 2A)
- IGF1 (insulin like growth factor 1)
- IGFBP3 (insulin like growth factor binding protein 3)
- IGH (immunoglobulin heavy locus)
- IGKV@ (immunoglobulin kappa variable cluster)
- IGLV@ (immunoglobulin lambda variable cluster)
- IL10 (interleukin 10)
- IL12A (interleukin 12A)
- IL12B (interleukin 12B)
- IL1B (interleukin 1 beta)
- IL24 (interleukin 24)
- IRF8 (interferon regulatory factor 8)
- JUN (Jun proto-oncogene, AP-1 transcription factor subunit)
- JUNB (JunB proto-oncogene, AP-1 transcription factor subunit)
- JUND (JunD proto-oncogene, AP-1 transcription factor subunit)
- KLF2 (KLF transcription factor 2)
- KLF6 (KLF transcription factor 6)
- KLK12 (kallikrein related peptidase 12)
- KLRK1 (killer cell lectin like receptor K1)
- KMT2E (lysine methyltransferase 2E (inactive))
- LEP (leptin)
- LEPR (leptin receptor)
- MALT1 (MALT1 paracaspase)
- MIR150 (microRNA 150)
- MIR26B (microRNA 26b)
- MLANA (melan-A)
- MNDA (myeloid cell nuclear differentiation antigen)
- MRE11 (MRE11 double strand break repair nuclease)
- MTHFR (methylenetetrahydrofolate reductase)
- NBN (nibrin)
- NEIL2 (nei like DNA glycosylase 2)
- NEWENTRY
- NFKB1 (nuclear factor kappa B subunit 1)
- NOTCH2 (notch receptor 2)
- NPPB (natriuretic peptide B)
- PAX5 (paired box 5)
- PCA3 (prostate cancer associated 3)
- PER2 (period circadian regulator 2)
- PIM1 (Pim-1 proto-oncogene, serine/threonine kinase)
- PNOC (prepronociceptin)
- PTGES2 (prostaglandin E synthase 2)
- PTGS2 (prostaglandin-endoperoxide synthase 2)
- RAD50 (RAD50 double strand break repair protein)
- RAD51C (RAD51 paralog C)
- RELA (RELA proto-oncogene, NF-kB subunit)
- RHOH (ras homolog family member H)
- SAA1 (serum amyloid A1)
- SERPINF1 (serpin family F member 1)
- SLC19A3 (solute carrier family 19 member 3)
- SORT1 (sortilin 1)
- SPN (sialophorin)
- ST6GAL1 (ST6 beta-galactoside alpha-2,6-sialyltransferase 1)
- SYT1 (synaptotagmin 1)
- TBX21 (T-box transcription factor 21)
- TCL1A (TCL1 family AKT coactivator A)
- TGFB1 (transforming growth factor beta 1)
- TIMM23 (translocase of inner mitochondrial membrane 23)
- TLR3 (toll like receptor 3)
- TLR4 (toll like receptor 4)
- TLR9 (toll like receptor 9)
- TNF (tumor necrosis factor)
- TNFAIP3 (TNF alpha induced protein 3)
- TP53 (tumor protein p53)
- TRAF3IP2 (TRAF3 interacting protein 2)
- XRCC3 (X-ray repair cross complementing 3)
